Organism: Homo sapiens
Source: Human Phenotype Ontology gene annotations

Genes with this phenotype in their diseases (1):
- ACADSB (acyl-CoA dehydrogenase short/branched chain): 2-methylbutyryl-CoA dehydrogenase deficiency (ORPHA:79157, frequent)

Further genes annotated to more specific terms (3):
- IVD (isovaleryl-CoA dehydrogenase)
- GCDH (glutaryl-CoA dehydrogenase)
- MCCC1 (methylcrotonyl-CoA carboxylase subunit 1)

Phenotype: Elevated circulating C5 acylcarnitine concentration
Concentration of C5 acylcarnitines in the blood circulation above the upper limit of normal. C5 acylcarnitines have a five-carbon acyl chain.
Identifier: HP:0035019
Parent terms: is a Elevated circulating short-chain acylcarnitine concentration
Child terms with annotated genes: Elevated circulating glutarylcarnitine concentration (1); Elevated circulating isovalerylcarnitine concentration (1); Elevated circulating 3-hydroxyisovalerylcarnitine concentration (1)
